GO term: cohesin complex
Species: Xenopus laevis
Database: Gene Ontology annotations
Description: A protein complex that is required for sister chromatid cohesion in eukaryotes. The cohesin complex forms a molecular ring complex, and is composed of structural maintenance of chromosomes (SMC) and kleisin proteins. For example, in yeast, the complex is composed of the SMC proteins Smc1p and Smc3p, and the kleisin protein Scc1p. In vertebrates, the complex is composed of the SMC1 (SMC1A or SMC1B) and SMC3 heterodimer attached via their hinge domains to a kleisin (RAD21, REC8 or RAD21L) which links them, and one STAG protein (STAG1, STAG2 or STAG3).
Identifier: GO:0008278
Synonyms: SMC/kleisin ring complex
Parent terms: is a protein-containing complex; part of chromosome
Aspect: cellular component
Evidence codes: IEA electronic annotation; ISS sequence or structural similarity

Genes annotated directly (1):
- stag2.L (STAG2 cohesin complex component L homeolog): part of, ISS; IEA

Genes annotated directly: part of, IEA (8):
- rad21.L (RAD21 cohesin complex component L homeolog)
- rad21.S (RAD21 cohesin complex component S homeolog)
- rec8.L (REC8 meiotic recombination protein L homeolog)
- smc1a.L (structural maintenance of chromosomes 1A L homeolog)
- smc1a.S (structural maintenance of chromosomes 1A S homeolog)
- smc1b.L (structural maintenance of chromosomes 1B L homeolog)
- stag1.L (STAG1 cohesin complex component L homeolog)
- stag2.S (STAG2 cohesin complex component S homeolog)
